Organism: Caenorhabditis elegans
Source: Alliance of Genome Resources curated wild-type expression

Genes expressed here (1):
- glb-12 (GLOBIN domain-containing protein): (Nematoda Life Stage, in situ reporter) PMID:26621324

Structure: anterior spermatheca
spermatheca in anterior gonad arm.
Identifier: WBbt:0005368
Parent terms: is a spermatheca; part of anterior gonad arm
